cholecystokinin signaling pathway
Rattus norvegicus, Gene Ontology annotations

A G protein-coupled receptor signaling pathway initiated by cholecystokinin binding to its receptor on the surface of a target cell, and ending with the regulation of a downstream cellular process, e.g. transcription.

Identifier: GO:0038188
Synonyms: CCK signaling
Parent terms: is a G protein-coupled receptor signaling pathway
Child terms with annotated genes: positive regulation of pancreatic amylase secretion by cholecystokinin signaling pathway (1)
Aspect: biological process
Evidence codes: ISO sequence orthology

Genes annotated directly (3):
- Cckbr (cholecystokinin B receptor): involved in, ISO
- Cck (cholecystokinin): involved in, ISO
- Cckar (cholecystokinin A receptor): involved in, ISO
